HP_HYPOPLASTIC_VENTRICLE
Homo sapiens, MSigDB 2026.2.Hs, Human Phenotype Ontology

Hypoplastic ventricle. A congenital defect characterized by underdevelopment of a ventricle of the heart. []

Exact source: HP:0001961

Members (58):
- DAW1 (dynein assembly factor with WD repeats 1)
- B3GLCT (beta 3-glucosyltransferase)
- CTU2 (cytosolic thiouridylase subunit 2)
- MCTP2 (multiple C2 and transmembrane domain containing 2)
- FOXF1 (forkhead box F1)
- KMT2D (lysine methyltransferase 2D)
- CHRND (cholinergic receptor nicotinic delta subunit)
- CHRNA1 (cholinergic receptor nicotinic alpha 1 subunit)
- MKKS (MKKS centrosomal shuttling protein)
- KYNU (kynureninase)
- WASHC5 (WASH complex subunit 5)
- GATA5 (GATA binding protein 5)
- DEPDC5 (DEP domain containing 5, GATOR1 subcomplex subunit)
- CREBBP (CREB binding lysine acetyltransferase)
- ROBO4 (roundabout guidance receptor 4)
- HAAO (3-hydroxyanthranilate 3,4-dioxygenase)
- CCDC22 (CCC complex scaffolding subunit CCDC22)
- H3-3B (H3.3 histone B)
- GATA4 (GATA binding protein 4)
- VPS35L (VPS35 endosomal protein sorting factor like)
- WT1 (WT1 transcription factor)
- CIROP (ciliated left-right organizer metallopeptidase)
- GJA1 (gap junction protein alpha 1)
- DVL3 (dishevelled segment polarity protein 3)
- FBXO22 (F-box protein 22)
- HYAL2 (hyaluronidase 2)
- GATA6 (GATA binding protein 6)
- STAG2 (STAG2 cohesin complex component)
- TBX5 (T-box transcription factor 5)
- PAH (phenylalanine hydroxylase)
- GNB2 (G protein subunit beta 2)
- CIROZ (ciliated left-right organizer protein containing ZP-N domains)
- NIPBL (NIPBL cohesin loading factor)
- FLI1 (Fli-1 proto-oncogene, ETS transcription factor)
- TMEM218 (transmembrane protein 218)
- CPLANE1 (ciliogenesis and planar polarity effector complex subunit 1)
- CHRNG (cholinergic receptor nicotinic gamma subunit)
- EP300 (EP300 lysine acetyltransferase)
- DPYSL5 (dihydropyrimidinase like 5)
- CFAP53 (cilia and flagella associated protein 53)
- ZIC3 (Zic family zinc finger 3)
- TRAF7 (TNF receptor associated factor 7)
- NADSYN1 (NAD synthetase 1)
- PKD1L1 (polycystin 1 like 1, transient receptor potential channel interacting)
- TBX1 (T-box transcription factor 1)
- NR2F2 (nuclear receptor subfamily 2 group F member 2)
- CDK8 (cyclin dependent kinase 8)
- MYRF (myelin regulatory factor)
- COQ4 (coenzyme Q4)
- NOTCH1 (notch receptor 1)
- KDM6A (lysine demethylase 6A)
- SPOP (speckle type BTB/POZ protein)
- DTNA (dystrobrevin alpha)
- ARHGAP31 (Rho GTPase activating protein 31)
- NKX2-5 (NK2 homeobox 5)
- IFT27 (intraflagellar transport 27)
- PLXND1 (plexin D1)
- SMAD6 (SMAD family member 6)
